GO0001755 neural crest cell migration
Homo sapiens, miEAA, miRWalk GO mature

microRNAs (65):
- hsa-let-7b-5p
- hsa-let-7e-5p
- hsa-miR-106b-3p
- hsa-miR-107
- hsa-miR-10b-5p
- hsa-miR-1180-3p
- hsa-miR-124-3p
- hsa-miR-125b-5p
- hsa-miR-128-3p
- hsa-miR-130a-3p
- hsa-miR-130b-3p
- hsa-miR-138-5p
- hsa-miR-141-3p
- hsa-miR-146a-5p
- hsa-miR-148a-3p
- hsa-miR-148b-3p
- hsa-miR-153-3p
- hsa-miR-181a-5p
- hsa-miR-185-5p
- hsa-miR-186-5p
- hsa-miR-18a-5p
- hsa-miR-192-5p
- hsa-miR-193b-3p
- hsa-miR-197-3p
- hsa-miR-199b-5p
- hsa-miR-19a-3p
- hsa-miR-19b-3p
- hsa-miR-200a-3p
- hsa-miR-200b-3p
- hsa-miR-200c-3p
- hsa-miR-204-5p
- hsa-miR-205-5p
- hsa-miR-20a-5p
- hsa-miR-20b-5p
- hsa-miR-215-5p
- hsa-miR-221-3p
- hsa-miR-222-3p
- hsa-miR-26b-5p
- hsa-miR-29a-3p
- hsa-miR-302d-3p
- hsa-miR-30a-5p
- hsa-miR-31-5p
- hsa-miR-320a-3p
- hsa-miR-324-5p
- hsa-miR-326
- hsa-miR-331-3p
- hsa-miR-335-5p
- hsa-miR-338-3p
- hsa-miR-33a-5p
- hsa-miR-34a-5p
- hsa-miR-361-5p
- hsa-miR-372-3p
- hsa-miR-374b-5p
- hsa-miR-375-3p
- hsa-miR-424-5p
- hsa-miR-429
- hsa-miR-484
- hsa-miR-519c-3p
- hsa-miR-615-3p
- hsa-miR-7-5p
- hsa-miR-744-5p
- hsa-miR-877-3p
- hsa-miR-92a-3p
- hsa-miR-92b-3p
- hsa-miR-98-5p
